Organism: Danio rerio
Source: Alliance of Genome Resources curated wild-type expression
Aspect: zebrafish anatomy

Genes expressed here (1):
- lcp1 (lymphocyte cytosolic protein 1 (L-plastin)): (Hatching:Long-pec, RNA in situ) PMID:28724755; (Pharyngula:Prim-25, RNA in situ) PMID:28724755; 3 more

Structure: vitreous
Portion of organism substance that is a gelatinous extracellular matrix structure that fills the vitreous cavity of the eye.
Identifier: ZFA:0005561
Synonyms: vitreous body; vitreous humor
Parent terms: is a anatomical entity; is a portion of organism substance; part of posterior segment eye
